# brain natriuretic peptide signaling pathway

Organism: Homo sapiens
Source: Rat Genome Database Pathway Ontology annotations
Evidence codes: ISO sequence orthology

brain natriuretic peptide signaling pathway appears to elicit cardiovascular, renal and endocrine functions similar to those elicited by the atrial natriuretic peptide.

Genes annotated directly (1):
- NPPB (natriuretic peptide B): ISO PMID:7552344

Identifier: PW:0000472
Parent terms: is a natriuretic peptide signaling pathway
